Organism: Mus musculus
Source: miEAA, GO Annotations indirect mature

microRNAs (17):
mmu-miR-129-1-3p, mmu-miR-129-2-3p, mmu-miR-150-5p, mmu-miR-1896, mmu-miR-1971, mmu-miR-1981-5p, mmu-miR-200a-3p, mmu-miR-200b-3p, mmu-miR-3064-5p, mmu-miR-3083-5p, mmu-miR-3085-3p, mmu-miR-3094-5p, mmu-miR-3110-5p, mmu-miR-340-5p, mmu-miR-3473b, mmu-miR-5125, mmu-miR-5127

microRNA set: polycystin complex (GO:0002133)
